Organism: Arabidopsis thaliana
Source: Gene Ontology annotations
Aspect: biological process
Evidence codes: IBA biological aspect of ancestor; IDA direct assay; IEA electronic annotation; IMP mutant phenotype

Genes annotated directly (10):
- cemA (envelope membrane protein): involved in, IDA PMID:31665522; IBA
- KT1: involved in, IBA; IEA
- AT4G31040 (CemA-like proton extrusion protein-like protein): involved in, IDA PMID:31665522; IBA
- CAX11 (cation exchanger 11): acts upstream of or within, IDA PMID:21945443
- KAT2 (potassium channel KAT1-like protein): involved in, IBA; IEA
- SOS1 (sodium proton exchanger, putative (NHX7) (SOS1)): acts upstream of or within, IMP PMID:12239394 | involved in, IBA
- KAT1 (1): involved in, IBA; IEA
- KAT3 (potassium channel protein): acts upstream of or within, IMP PMID:20514083 | involved in, IBA; IEA
- KCO6 (Ca2+ activated outward rectifying K+ channel 6): acts upstream of or within, IDA PMID:24009357 | involved in, IEA; IBA
- CHX23 (cation/H+ exchanger 23): acts upstream of or within, IDA PMID:21239645 | involved in, IBA

Genes annotated directly: involved in, IEA (34):
AT1G60160, AT5G14880, ATCHX13, CAX9, CHX14, CNGC1, CNGC14, CNGC15, CNGC17, CNGC6, CNGC7, CNGC9, DND1, GLR1.1, HAK5, HKT1, KEA1, KEA2, KEA3, KEA4, KEA5, KEA6, KT2, KUP10, KUP11,
KUP3, KUP5, KUP6, KUP7, KUP9, NRT1.5, TRH1, ZIF1, ZIFL1

Genes annotated directly: involved in, IEA; IBA (5):
- KCO1 (Outward rectifying potassium channel protein)
- TPK4 (Outward rectifying potassium channel protein)
- KCO3 (Ca2+ activated outward rectifying K+ channel 3)
- KCO5 (Ca2+ activated outward rectifying K+ channel 5)
- KCO2 (Ca2+ activated outward rectifying K+ channel 2)

Genes annotated directly: involved in, IBA (14):
- CHX21 (cation/H+ exchanger 21)
- SPIK (Shaker pollen inward K+ channel)
- NHX4 (sodium hydrogen exchanger 4)
- GORK (gated outwardly-rectifying K+ channel)
- NHX6 (Na+/H+ antiporter 6)
- CCC1 (cation-chloride co-transporter 1)
- NHX2 (sodium hydrogen exchanger 2)
- KT5 (K+ transporter 5)
- NHX5 (sodium hydrogen exchanger 5)
- NHX8 (Na+/H+ exchanger 8)
- SKOR (STELAR K+ outward rectifier)
- NHX3 (Na+/H+ (sodium hydrogen) exchanger 3)
- NHX1 (Na+/H+ exchanger 1)
- KT2/3

Further genes annotated to more specific terms (2):
- ANNAT1 (annexin 1)
- CIPK23 (CBL-interacting protein kinase 23)

GO term: potassium ion transmembrane transport
A process in which a potassium ion is transported from one side of a membrane to the other.
Identifier: GO:0071805
Synonyms: potassium ion membrane transport
Parent terms: is a potassium ion transport; is a monoatomic cation transmembrane transport
Child terms with annotated genes: potassium ion export across plasma membrane (3); potassium ion import across plasma membrane (17)
